# Retrosplenial area, dorsal part, layer 6a

Organism: Mus musculus
Source: Enrichr library Allen Brain Atlas
Set type: genes expressed above or below the brain average in a brain structure
Resource: http://www.brain-map.org/

Up-regulated or higher (301):
Arnt, C9ORF16, Ndst3, Ebi3, Insl6, Ros1, Slc38a5, Cntn3, Serpini1, Septin1, Ppp1r27, Ranbp6, Mst1r, Zp2, Nudt18, Helt, Gba2, Clcn2, Trim32, ZNF175, Spam1, Pofut4, Opn1sw, Zbtb16, Nfix,
Hip1r, Arc, Nherf4, Snw1, Chmp4c, Opn1mw, Pde1a, Strbp, Pld1, Acvr1b, Pknox2, Dsg3, Bmf, Ptpn23, Scamp5, Cars1, Atp1a1, Bdkrb1, C4ORF46, Sulf2, Psmc3ip, Capn13, Fanci, Tmem151a, C17ORF53,
Smyd5, Slc27a5, Lefty2, Wnt10a, Wipf2, Zbtb42, Srrt, Ier5, Gadd45b, Sharpin, Psd3, Fndc4, Gale, Lpcat4, Ppp1r3f, Dip2b, Popdc2, Socs3, Elp1, ZNF780A, Cds1, Fam117b, Mta2, Lactb2, Cdh12,
Cpne8, Krt80, Pdlim1, Wwc1, Ing2, Rbm6, Arhgap32, Unc13a, Dusp7, Fosb, Ppil1, Snx14, Sack1f, Wbp2, Ccdc92, Pak4, Ss18l2, Hoxc12, Cd3g, Shisa5, Zfp260, Trak2, Cyfip2, Psma1, C17ORF59,
FAM205A, Brd9, Igsf9b, Tmem200a, Fgf8, Pcsk1, Tlcd3b, Septin9, Tnfrsf11a, Sh2d3c, Dcps, Clstn3, Tmed9, Dnajc6, C20ORF173, Fyb2, Adnp2, Abcb6, Cdc37l1, Stard7, LOC102723903, Zfp593, Ptprs, C17ORF75, Gipc2,
Spag5, Dusp3, Fam76a, Tatdn2, Sstr4, Igfbp4, Triap1, Fgf9, Tbr1, Mrpl48, Creg2, Ntm, Tbc1d30, Rell1, Slc61a1, Rock1, Bcas2, Prap1, Trim63, Zbtb7a, Sytl2, Gnl2, Acyp1, Nemp1, Smpdl3b,
Rnf114, Nudt16l1, Cd34, Angpt4, Rfx2, Cc2d1b, Tchhl1, Aqp2, CYP2C8, Clec5a, Chrna2, Slc10a1, Fbxl12, Lamc2, Sox17, Ndufaf4, Tsga10, Osbpl1a, Nectin2, Dvl2, Mical2, Cdipt, Meis3, Bsdc1, Sun1,
Ephb6, Ptpn14, Pim3, Npnt, Tox, Snx25, Ccdc89, Tbc1d24, Cacnb4, KIAA1462, Sdk2, Ncf4, Kcnn4, Cdkn1a, Rhobtb2, St6galnac3, Fhip1b, Mars1, Rab11fip4, Slfn5, Nat2, Rab6b, Atp9b, Mib2, Sft2d1,
Kat14, Osbpl3, Ctnna2, LOC100129924, Satb2, Chn1, Slitrk1, Hivep1, Cort, Gins1, Clk3, S100a4, Slc60a1, Crebbp, Crbn, Hkdc1, Fem1b, Maf1, Ppid, Rictor, Pkn1, Pak1, Cldn16, Cnnm1, Scn1b, Rptor,
KIAA1715, Flrt1, Sgtb, Phf5a, Rps27a, Xcl1, Oasl2, Tnrc18, Nhej1, Zfp365, Insm2, Txn2, Bhlhe40, Acy3, Stk11, Ppp2r2c, Myl4, Rnf186, Camp, Herc4, Elovl4, Cd2ap, Alkbh7, Fyb1, Scnn1a,
Mcph1, Satb1, C15ORF39, Rhbdl3, Faf2, Smpd1, Tjap1, Psmc2, Wasf1, Naf1, Rock2, Zfpm2, Dennd5b, Neurog1, Gml, Oxct1, Adam2, Ldb2, Tmem132d, Gatad2b, Slc28a1, Myorg, Rp1l1, Mast3, Nudt17,
ZNF566, Nr4a1, Lrrk1, Lratd2, Prnd, Pi4ka, Prss50, Myo5a, Psmb7, Ints12, Schip1, Trit1, Bsn, Ccn1, Cdh11, Vps4a, Fadd, Kcnq5, Dtwd2, KIAA1549L, Hmgcr, St6galnac2, Dkk3, Mb, Psmf1

Down-regulated or lower (300):
Abcd4, Abcg2, Ace, Adam11, Adam32, Adi1, Adrb2, Aif1l, Aimp2, Aldh16a1, Aldh18a1, Amy2b, Angpt1, Ankfn1, Hap1, Apoc2, Aqp4, Arhgap22, Arhgap24, Arhgap36, Asah2, Ascc3, Bnc1, Atad2b, Atg4a,
Atp11c, Atp2c2, Axl, Baz2b, Bbox1, Bcl2l10, Bcl2l12, Bcl7c, Bhlha15, Bnc2, C11ORF53, C14ORF37, C16ORF92, C17ORF70, C1ORF85, C8ORF37, Cachd1, Cacng5, Calb2, Capza3, Card9, Ca3, Cav1, Ccdc78, Cd5,
Cd8b1, Cd96, Cda, Cdh17, Cdx2, Cela1, Chad, Cideb, Cln3, Cmtm8, Cntd1, Col11a1, Col5a2, Col9a1, Colec12, Comtd1, Cp, Crb1, Creb3l3, Crybg3, Cul7, Cysltr1, Dach1, Dbi, Ddc,
Dgka, Dgkk, Dhrs7, Dis3l, Dlk1, Dmbx1, Dmc1, Dpy19l4, Dscam, Dtna, Ece2, Ecel1, Edaradd, Eddm3b, Eif6, Elovl5, Emilin2, Enox2, Entpd2, Eps15l1, Ercc8, Exosc3, F2, F2r, Fah,
Fahd1, FAM90A1, Fasl, Fbxl4, Fbxo17, Fcer1g, Fcgrt, Fgb, Fgl2, Fhad1, Fign, Fkbp14, Foxi1, Gabrq, Gal, Galnt1, Gfap, Ghdc, Glis2, Glo1, Gmps, Gpc3, Gpn3, Gpr171, Gpr82,
Greb1, Ngb, Hadh, Haus8, Hdc, Hif3a, Hspb8, Htr1b, Id4, Ift52, Il13ra1, Il17rb, Inpp4b, Irf1, Irgm1, Itih3, Itih5, Katna1, Kcne2, Kcnj13, Kcnk13, Kif12, Kifc1, Lama1, Lamb2,
Ldhd, Lgals8, LGALS9B, Lig1, Lmo2, LOC100507656, LOC730159, Lrch1, Lrsam1, Lss, Lyzl1, Mab21l2, Magel2, Maob, Gckr, Marveld2, Mcoln3, Megf11, Mepce, Mettl21a, Mgarp, Mip, Mmp9, Mmut, Mrps12,
Mylk, Myoz1, Naga, Nat1, Necab2, Nfkbie, Nit2, Nphs2, Nrp2, Nsun5, Nts, Nup43, Nxph4, Odad2, Oprm1, Or4c3, OR4C45, Os9, Osgin1, Otp, P4ha2, Panx3, Pag1, Parva, Pbx3,
Pcbp3, Pcolce2, Pcsk6, Pdgfrl, Peg10, Pigf, Pgm1, Phactr2, Phospho2, Plbd1, Plcd4, Plch1, Pnma3, Polr3e, Pou4f1, Ppcs, Prelp, Prr5l, Rad9b, Rec8, Ret, Rhod, Rnf135, Rnf138, Rnf151,
Rnpc3, Rpp40, Rps13, Rrad, Sdc2, Sdcbp2, Selenop, Septin14, SERPINA3, Sfrp2, Spp1, Slc13a1, Slc16a4, Slc25a24, Slc26a6, Slc29a1, Slc39a12, Slc4a4, Slc5a3, Slc6a11, Slc6a13, Slc7a6os, Slc8a3, Snx22, Spag1,
Sparc, Srbd1, Srpra, Stab1, Steap4, Syt4, Syt9, Tacr3, Tanc1, TAS2R4, Tbc1d4, Tbck, Tbrg4, Polk, Tgfb2, Th, Tm7sf2, Tmem101, Tmem171, Tmem176a, Tmem205, Tmem207, Tmem209, Tmem53, Tmprss6,
Tmx1, Tnk1, Tppp3, Trabd, Traf3ip3, Trib3, Trpc7, Tspan4, Tspan8, Ttc12, Ufsp1, UGT1A3, Vat1, Vegfd, Vit, Vpreb3, Vwa1, Vwf, Wnt4, Zbtb20, Zdhhc20, Zfand5, Zfp202, Zfp521, Zfp618
